Organism: Xenopus tropicalis
Source: Alliance of Genome Resources disease annotations
Evidence codes: IEA electronic annotation

Associated genes (1):
- prodh (proline dehydrogenase (oxidase) 1): implicated via orthology, IEA based on PRODH (Hsa)

Disease: schizophrenia 4
A schizophrenia that has material basis in an autosomal dominant mutation of the PRODH gene on chromosome 22q11.21.
Identifier: DOID:0070080
Synonyms: SCHIZOPHRENIA SUSCEPTIBILITY LOCUS, CHROMOSOME 22q11-RELATED; SCZD4
Parent terms: is a autosomal dominant disease; is a schizophrenia
